TG(22:1(13Z)/20:1(11Z)/18:3(9Z,12Z,15Z))
Homo sapiens, Harmonizome dataset HMDB Metabolites of Enzymes

Link: http://www.hmdb.ca/metabolites/HMDB51605
Set type: metabolite
Association: protein-metabolite associations by manual literature curation
Measurement: association by literature curation

Genes (34):
- CES1 (carboxylesterase 1)
- MTTP (microsomal triglyceride transfer protein)
- MOGAT2 (monoacylglycerol O-acyltransferase 2)
- DGAT1 (diacylglycerol O-acyltransferase 1)
- LIPE (lipase E, hormone sensitive type)
- LPL (lipoprotein lipase)
- CEL (carboxyl ester lipase)
- LIPG (lipase G, endothelial type)
- CD36 (CD36 molecule (CD36 blood group))
- SLC27A1 (solute carrier family 27 member 1)
- APOC3 (apolipoprotein C3)
- CPT2 (carnitine palmitoyltransferase 2)
- APOE (apolipoprotein E)
- APOB (apolipoprotein B)
- PNLIPRP1 (pancreatic lipase related protein 1)
- PLB1 (phospholipase B1)
- APOA1 (apolipoprotein A1)
- MOGAT3 (monoacylglycerol O-acyltransferase 3)
- LIPC (lipase C, hepatic type)
- PNLIP (pancreatic lipase)
- APOA5 (apolipoprotein A5)
- PNPLA3 (patatin like domain 3, 1-acylglycerol-3-phosphate O-acyltransferase)
- DGAT2 (diacylglycerol O-acyltransferase 2)
- MOGAT1 (monoacylglycerol O-acyltransferase 1)
- PNLIPRP2 (pancreatic lipase related protein 2 (gene/pseudogene))
- LIPF (lipase F, gastric type)
- LIPA (lipase A, lysosomal acid type)
- MGLL (monoglyceride lipase)
- APOA4 (apolipoprotein A4)
- CETP (cholesteryl ester transfer protein)
- PNPLA4 (patatin like domain 4, phospholipase and triacylglycerol lipase)
- CPT1B (carnitine palmitoyltransferase 1B)
- CPT1A (carnitine palmitoyltransferase 1A)
- P4HB (prolyl 4-hydroxylase subunit beta)
